Transcription factor: ZBTB18 (zinc finger and BTB domain containing 18)
Species: Homo sapiens
Database: ChEA3 tissue library, fibroblast
Content: genes co-expressed with the factor in samples of this tissue

Co-expressed genes (300):
SFTPA2, NEUROG2, LRRC10B, HES6, IGFBPL1, C14orf180, TCHH, TTYH2, FAM222A, IGHE, CRACDL, NTRK1, MYCL, PGA5, ARHGAP9, CHRNA3, GADD45G, KALRN, SEMA6B, KRTAP3-2, NEUROG3, NCS1, TAC3, PBXIP1, C1QL1,
SYT7, SLC18A3, MYO7A, KRTAP4-2, GLCE, NGB, TNFRSF18, HEPACAM2, TRIM10, CNIH2, HAPLN4, ATP2B3, ANKS1A, MAPK8IP3, KRTAP9-2, SPMAP2, KRTAP9-3, NNAT, NEUROD4, TSPAN33, ITGA9, DISP3, KRTAP4-4, ICAM5, SLC17A1,
KRTAP9-8, PCBP4, MTRNR2L4, WFIKKN2, FAM53B, RALGDS, CSPG4P10, INSM1, GMIP, MAPK8IP1, GKAP1, RELL1, GTF3C1, CHD4, SHD, MIB1, BPNT2, INSRR, TBC1D3F, NECAB3, APBA2, HECTD1, CRYBG3, WNT10A, SEPTIN6,
DDB1, DLL3, SLC44A3, TRIM9, AGAP3, ITGA7, MCC, TSPAN13, SYNM, SNPH, FBXO10, ZNF106, GGTLC3, FJX1, LZTS1, HSPA12A, SSTR2, SCG2, RC3H2, KRTAP9-7, CNTN5, ENC1, SPAG9, DBN1, PPFIA4,
TCF20, SPOCK2, AFF4, BAZ1B, ATM, MYO1B, CBFA2T2, ATP1A3, CHGB, LDLRAP1, MICAL1, CLTC, SLC32A1, TANC1, RAX, HECTD4, SESN3, RBM24, SF3B1, RAB26, RANBP2, ZZEF1, DDX6, LDB1, PVALB,
DDX17, CLASP2, SERPINI1, SPTAN1, SMAD5, RBFOX2, AKT1, MGAT4A, RLIM, SEMA5B, TSPAN9, HERC1, KLHL25, CHST11, IFFO2, MTOR, NBAS, MED13, LIMD1, STYXL2, PRDM8, FAT1, CAMK4, DOK6, KIF1B,
MPRIP, DNM2, BTN2A2, ALKBH5, BIRC6, GOLGA2P7, TECPR1, GRM2, ZNF646, AGAP1, KIF13A, RP11-346J10.2, SBF1, DYNC1LI2, PPP1R17, KCNJ6, HECW2, INSYN2B, DDX24, TEX2, CCNY, AKAP8L, COPA, CLCN4, CTNNB1,
SUPT5H, CAMSAP1, SCRN1, ASIC1, LRFN1, MTRNR2L6, BRSK1, ACLY, DEFB124, TMEM63C, SLF2, PDPK1, YWHAG, TASOR2, FBXW11, DIP2B, PPP2R1B, JMY, LRP12, TFDP2, LUZP4, SCN7A, PIK3R3, ANK2, RP11-438E8.2,
ABTB3, BCL7A, MPP7, KRTAP3-3, CEMIP2, CDC34, TMEM71, RP11-1415C14.3, MAP1A, AFAP1, SSTR3, EEF2, WDFY3, CCDC85C, RASL11B, DNAJC12, PPM1L, PANK3, GIGYF2, CERS6, C14orf132, ZNF609, MTA2, APPBP2, SEL1L3,
RGPD3, PCGF3, INPP4A, LMBRD2, GADD45A, CHD8, TOP2B, HK1, HOXB4, ZFTA, TMCC2, ST13, KDM5C, TCEANC2, SEMA6D, MAN2A1, CELF1, DYNC1H1, UBR5, FOXO6, AMPH, LRP4, PUM1, TRIP12, PPP4R2,
AP1G1, AKAP10, IRGQ, TBC1D9, HDLBP, REM1, WRNIP1, MADD, DRP2, FAM53C, ROBO1, INHBE, CCDC91, PCNX1, HARS1, MTCL2, ZDBF2, MATR3, BTAF1, ZNF776, ORMDL3, YTHDC1, MUSTN1, ARHGAP20, ZDHHC11B,
ZNF462, ARHGEF25, WDR26, HIPK3, ANKRD17, INTS6L, SCD5, FAM168A, APC, ARHGAP32, NSD1, UNC5A, KCTD12, MFN2, PDXP, BIN1, NINJ1, ITPR1, CSPG4P11, TAOK1, NONO, RPS20P1, FRZB, RNF40, MAPK15
